Gene list: GOBP_SIRNA_PROCESSING
Species: Homo sapiens
Database: MSigDB 2026.2.Hs, GO biological process
Description: siRNA processing
Exact source: GO:0030422

Members (7):
DICER1 HENMT1 PRKRA TARBP2 TERT TSN TSNAX
